Relations of Homo sapiens SETDB1 in MSigDB transcription factor motif sets, through Pathway Commons

SETDB1 has its expression controlled by ELK1; MAZ; SP1.